Organism: Schizosaccharomyces pombe
Source: Gene Ontology annotations
Aspect: molecular function
Evidence codes: IDA direct assay

Genes annotated directly (1):
- thp1: enables, IDA PMID:18789404

GO term: hypoxanthine DNA N-glycosylase activity
DNA N-glycosylase activity acting on deaminated adenine (hypoxanthine).
Identifier: GO:0097507
Parent terms: is a deaminated base DNA N-glycosylase activity
